Organism: Homo sapiens
Source: miEAA, miRPathDB GO Biological process mature

microRNAs (5):
hsa-miR-148a-3p, hsa-miR-152-3p, hsa-miR-324-5p, hsa-miR-331-3p, hsa-miR-423-3p

microRNA set: antigen processing and presentation of exogenous peptide antigen via MHC class I
